Disease: nuclear type mitochondrial complex I deficiency 2
Species: Xenopus tropicalis
Database: Alliance of Genome Resources disease annotations
Description: A nuclear type mitochondrial complex I deficiency that has material basis in homozygous or compound heterozygous mutation in the NDUFS8 gene on chromosome 11q13.2.
Identifier: DOID:0112083
Synonyms: MC1DN2
Parent terms: is a autosomal recessive disease; is a nuclear type mitochondrial complex I deficiency
Evidence codes: IEA electronic annotation

Associated genes (1):
- ndufs8 (NADH:ubiquinone oxidoreductase core subunit S8): implicated via orthology, IEA based on NDUFS8 (Hsa)
